# KAT2A (lysine acetyltransferase 2A)

Organism: Homo sapiens
Source: GTRD 20.06
Method: at least one ChIP-seq meta-cluster of the factor in the promoter, -1000 to +100 bp from the transcription start site

Bound genes (1255):
A2M-AS1, AAAS, AAGAB, AAR2, AARS2, ABCF2, ABHD10, ABHD16A, ABHD2, ABHD5, ABT1, AC002470.1, AC005523.1, AC005696.1, AC006157.1, AC006449.6, AC008443.4, AC008738.1, AC008764.6, AC009133.4, AC011498.1, AC012313.9, AC013565.3, AC016738.1, AC034102.3,
AC051619.8, AC068205.2, AC073263.2, AC073896.4, AC090844.2, AC091271.1, AC091820.2, AC098934.4, AC103591.3, AC118553.1, AC120498.9, AC127002.2, AC132872.1, AC138207.4, AC145285.3, AC233992.3, AC242426.2, AC242426.3, AC245014.3, ACP1, ACP2, ACSF3, ACTG1, ADAM17, ADAP2,
ADAT2, ADNP, ADPGK, ADPRS, AFF4, AFF4-DT, AFMID, AGK, AGK-DT, AGO3, AGPAT2, AGPS, AGPS-DT, AHCYL2, AKAP8L, AKIRIN2, AL033528.2, AL080276.2, AL137802.2, AL139286.2, AL353708.3, AL356488.2, AL590714.1, AL596094.1, AL691403.2,
ALAS1, ALDH7A1, ALDOA, ALG10, ALG10B, ALG8, ALOXE3, AMBRA1, ANAPC2, ANAPC5, ANG, ANKRD24, ANKS3, ANO10, ANTKMT, AP000769.2, AP004609.3, AP4M1, API5, APTX, ARF6, ARHGEF1, ARID1A, ARID4B, ARK2N,
ARL3, ARMC6, ARPC5L, ARV1, ATAD2, ATF5, ATP1A1-AS1, ATP2B1, ATP5MF, ATP5MF-PTCD1, ATPAF1, ATXN10, ATXN2L, AUNIP, AURKAIP1, AXL, B3GALT4, B4GALT7, B4GAT1, B4GAT1-DT, BAG5, BBS1, BCAR3, BCAT2, BHLHE40-AS1,
BLOC1S6, BMS1, BNIP1, BOD1, BOD1L1, BOLA1, BORCS8, BRD2, BRD3OS, BRF2, BRIX1, BSG, BX284668.6, C11orf58, C11orf68, C12orf57, C12orf76, C14orf93, C16orf95, C16orf95-DT, C17orf75, C19orf44, C19orf48P, C1orf159, C6orf120,
C8orf44, C8orf82, CAB39, CALCOCO1, CALM1, CALR3, CAP1, CARS2, CASP7, CBX3P2, CCDC163, CCDC174, CCDC47, CCDC57, CCDC59, CCDC6, CCDC80, CCDC88A, CCDC97, CCND1, CCNG2, CCNJ, CCNL1, CCPG1, CCT7,
CDC123, CDC27, CDC42EP4, CDC45, CDC7, CDCA2, CDCA3, CDK4, CDK5, CDK5RAP2, CDK8, CDKN2C, CELSR3, CENPL, CENPS, CENPS-CORT, CEP192, CEP20, CEP290, CEP95, CEPT1, CFAP418, CGB2, CHCHD7, CHD8,
CHERP, CHMP4B, CHSY1, CHTOP, CIAO2A, CIAO3, CIPC, CIZ1, CLASP1, CLCN7, CLDN7, CLEC16A, CLPB, CLPTM1L, CLTC, CLUH, CNOT11, CNOT4, CNPY4, COA8, COMMD2, COMT, COPS2, COPS3, COQ8B,
COX19, CPSF1, CPSF2, CRBN, CRLS1, CROCCP2, CRTC2, CSNK1D, CSNK2B, CSRNP2, CTNNA1, CTNNA1-AS1, CTNNB1, CTNNBL1, CUL4A, CUL9, CWC27, CYB561, CYB5D1, CYB5D2, CYCS, CYLD, CYP51A1, CYP51A1-AS1, DALRD3,
DARS2, DCAF7, DCAF8, DCAKD, DCLRE1A, DCP1A, DCTN6, DCTN6-DT, DDX1, DDX23, DDX39B, DDX39B-AS1, DDX46, DDX47, DDX5, DDX6, DFFA, DHDDS, DHFR, DHX8, DHX9, DICER1, DICER1-AS1, DLAT, DNAAF5,
DNAAF8, DNAH7, DNAJA1, DNAJB4, DNAJB6, DNAJC11, DNAJC14, DNAJC17, DNAJC19, DNAJC2, DNM1, DPH6, DPH6-DT, DPP8, DPY19L4, DRAM2, DRAP1, DRC9, DSTYK, DTWD1, DUS1L, DVL3, E2F3, E2F6, EED,
EEF2, EFCAB7, EHD1, EIF1B, EIF2B1, EIF2D, EIF3B, EIF3D, EIF3E, EIF3K, EIF4A1, EIF4A2, EIF4E, EIF4E2, EIF4ENIF1, EIF4G3, EIF5B, ELAC1, ELF1, ELMOD3, ELOA-AS1, ELP3, EMC1, EMC3, ENAH,
ENDOV, ENPP3, ENSG00000064489, ENSG00000133961, ENSG00000163156, ENSG00000180385, ENSG00000181222, ENSG00000182257, ENSG00000186301, ENSG00000204709, ENSG00000206828, ENSG00000215878, ENSG00000224032, ENSG00000224157, ENSG00000224647, ENSG00000225806, ENSG00000227540, ENSG00000228288, ENSG00000228350, ENSG00000229947, ENSG00000233396, ENSG00000234509, ENSG00000238290, ENSG00000240875, ENSG00000241990,
ENSG00000244649, ENSG00000244879, ENSG00000250222, ENSG00000253603, ENSG00000254635, ENSG00000255073, ENSG00000255198, ENSG00000255513, ENSG00000256500, ENSG00000258101, ENSG00000258325, ENSG00000258790, ENSG00000258924, ENSG00000259060, ENSG00000259164, ENSG00000259171, ENSG00000259467, ENSG00000259522, ENSG00000259943, ENSG00000260170, ENSG00000260729, ENSG00000260778, ENSG00000263020, ENSG00000263934, ENSG00000264772,
ENSG00000266904, ENSG00000266933, ENSG00000266969, ENSG00000267676, ENSG00000267699, ENSG00000267751, ENSG00000268643, ENSG00000269038, ENSG00000269388, ENSG00000270024, ENSG00000271040, ENSG00000271853, ENSG00000271855, ENSG00000272273, ENSG00000273270, ENSG00000274760, ENSG00000275198, ENSG00000275646, ENSG00000277524, ENSG00000277782, ENSG00000278013, ENSG00000278050, ENSG00000278144, ENSG00000279140, ENSG00000279306,
ENSG00000279576, ENSG00000279602, ENSG00000279901, ENSG00000280046, ENSG00000280129, ENSG00000282988, ENTPD1-AS1, ENTPD3-AS1, ENY2, EPB41L3, EPCAM, ERAL1, ERCC5, ERF, ERRFI1, ERVK3-1, ESYT1, EVI5L, EXOSC3, FAAP100, FAF1, FAM168A, FAM216A, FAM222B, FAM227B,
FAM228B, FAM229B, FANCI, FBF1, FBXL19, FBXL19-AS1, FBXO15, FBXO22, FBXO31, FBXO36, FBXO45, FBXO5, FBXW11, FEM1A, FGD5-AS1, FIZ1, FKBP15, FKTN, FKTN-AS1, FLII, FLOT1, FMO5, FOXK2, FUS, GAA,
GABARAP, GABPB1, GALE, GALK2, GAS5, GATB, GBA1, GCC2-AS1, GCDH, GCFC2, GCN1, GDI1, GDI2, GEMIN7, GFI1B, GFM2, GGA1, GGA3, GGCX, GGPS1, GHET1, GLO1, GLT8D1, GNAS, GNL3,
GOLM2, GORASP2, GOT2, GPANK1, GPBP1L1, GPN3, GRK4, GRPEL2, GSPT1, GSTCD, GTF2H3, GTF2H4, GTF2I, GTF3C2, GTF3C2-AS2, GTF3C5, GTPBP3, GUCD1, GUSB, H2AC20, H2AC7, H2BC21, H2BC5, H2BC7, H3-3B,
H4C1, H4C2, H4C4, H4C8, HASPIN, HAUS6, HCFC1R1, HDGFL2, HEBP2, HEXA, HEXA-AS1, HGH1, HIF1AN, HIST1H3B, HJV, HLA-DMA, HMGA2, HMGN1, HMGN4, HNRNPA0, HNRNPAB, HNRNPDL, HNRNPH3, HNRNPLL, HNRNPUL1,
HP1BP3, HRAS, HSD11B2, HSP90AA1, HSP90B1, HSPA12A, HSPA1B, HSPA6, HSPD1, HSPE1, HSPE1-MOB4, HTD2, HUS1, ICMT, ICMT-DT, ID2, ID2-AS1, IER3, IER5, IFRD2, IFT20, IFT88, IFTAP, IGHMBP2, IL4I1,
ILF2, IMP3, INTS12, INTS5, IPO13, IPO4, IQCH, IQCK, ISG20L2, ITFG1, ITFG2-AS1, ITGAE, ITGB3BP, JMJD1C, JMJD4, JUNB, KAT14, KAT6A, KATNBL1, KBTBD4, KBTBD7, KCTD21-AS1, KCTD5, KCTD9, KDM5C,
KIFBP, KIFC2, KITLG, KMT2A, KMT5B, KNL1, KNOP1, KRCC1, KRR1, KRT36, LAMTOR2, LAMTOR5, LAMTOR5-AS1, LARS1, LASP1, LBHD1, LDHA, LIAS, LIMS1, LINC00467, LINC00869, LINC01347, LINC01547, LINC01623, LINC01962,
LINC01970, LINC03057, LIPT2, LIPT2-AS1, LITATS1, LOC100507250, LOC101929609, LOC105369885, LOC105370103, LOC124904890, LPGAT1, LPGAT1-AS1, LPXN, LRP3, LRPAP1, LRRC14, LSG1, LTAP1, LYSMD1, LZIC, LZTR1, MADCAM1, MAGOHB, MAIP1, MALAT1,
MAN1A2, MANBAL, MAP1LC3B, MAP3K3, MAP4K1, MAPKAPK5, MAPKAPK5-AS1, MARK4, MARVELD1, MATR3, MAX, MAZ, MBTPS2, MCEE, MCL1, MCM3AP, MCM4, MCM7, MCM8-AS1, MCMBP, MCOLN1, MCU, MDH1, MDM4, MED15,
MED18, MED22, MED23, MED4, MELTF-AS1, METTL15, METTL25, METTL25B, METTL9, MIB2, MIDN, MIPEPP3, MIR1302-3, MIR1538, MIR191, MIR3181, MIR31HG, MIR4530, MIR4638, MIR4674, MIR4734, MIR5087, MIR5091, MIR548AW, MKRN2,
MKRN3, MKS1, MLEC, MMAB, MMACHC, MNAT1, MOB1A, MORF4L1, MPHOSPH10, MRFAP1, MRFAP1L1, MRPL17, MRPL18, MRPL19, MRPL21, MRPL36, MRPL38, MRPL39, MRPL48, MRPS12, MRPS16, MRPS27, MRPS28, MRPS33, MRPS7,
MRTO4, MSH3, MSL2, MTCH1, MTERF4, MTF2, MTIF2, MTMR9, MTOR, MVK, N4BP3, NAA38, NAIF1, NCBP3, NCKIPSD, NCOA7, NDC1, NDUFA12, NDUFA3, NDUFAF3, NDUFB1, NDUFC2, NDUFC2-KCTD14, NDUFS3, NDUFS6,
NDUFS7, NDUFV3, NEAT1, NEK4, NELFB, NEURL4, NFAT5, NFATC3, NFE2L2, NFYB, NHERF1, NHLRC2, NHLRC3, NIF3L1, NLRX1, NMNAT1, NMT1, NOP14, NOP16, NOP56, NOP58, NOTCH1, NPLOC4, NR1H3, NR2C2,
NSA2, NSFL1C, NSUN2, NTAN1, NUDCD1, NUDT22, NUDT5, NUDT9, NUP107, NUP62, NUP85, NVL, ORMDL3, OSCAR, OTUD7B, PABPC1, PABPN1, PANK4, PAQR4, PARG, PARGP1, PARP2, PARP4, PBRM1, PCBP2,
PCID2, PCLAF, PCYT1A, PDCD10, PDCD6IP, PDE4D, PDIA4, PDIA5, PDS5A, PEMT, PET117, PEX1, PEX2, PEX3, PFN2, PGBD2, PGLS, PGLS-DT, PGS1, PHAF1, PHB1, PHF12, PHF3, PHIP, PHKB,
PHRF1, PI4KA, PIAS4, PIERCE2, PIGL, PIGQ, PIM3, PIPOX, PITHD1, PKM, PKMYT1, PLAG1, PLEKHA8, PLK1, PLXDC1, POLA1, POLD3, POLDIP2, POLDIP3, POLG, POLG-DT, POLR2I, POLR3E, PPIL3, PPP1CC,
PPP1R12B, PPP1R12C, PPP1R8, PPP2CB, PPP2R2A, PPP2R3C, PPP2R5B, PPP4R3A, PPP5C, PPRC1, PRKAB2, PRKDC, PRMT5, PRMT5-DT, PRORP, PROSER1, PRPSAP1, PRRT3-AS1, PSMB6, PSMC2, PSMD12, PSMD4, PTCD1, PTGES3, PUM2,
RACK1, RAD1, RAD52, RALBP1, RANBP1, RANBP10, RANGAP1, RBBP5, RBL1, RBM26, RBM26-AS1, RBM28, RBM48, RCC1, RCE1, RETSAT, REXO1, RFXANK, RIC8B, RNA5SP283, RNASE11, RNASE4, RNASEH1, RNASEH1-DT, RNF121,
RNF135, RNF187, RNF213-AS1, RNF216, RNF216P1, RNF220, RNH1, RNPS1, RNU12, RNU2-63P, RNU4-1, RNU4-2, RNU4ATAC, RNU5A-1, RNU5B-1, RNU5D-1, RNU5E-1, RNU5E-4P, RNU5F-1, RNU6-1, RNU6-2, RNU6-999P, RNU7-1, RNU7-27P, RNVU1-14,
RNVU1-15, RNVU1-22, RNVU1-27, RNVU1-28, RNVU1-3, RNVU1-4, RNVU1-6, RNY1, RPA2, RPA3, RPIA, RPL13A, RPL17, RPL17-C18orf32, RPL18, RPL23AP79, RPL29, RPL3, RPL31, RPL34, RPL34-DT, RPL35, RPL35A, RPL36, RPL38,
RPL39, RPL41, RPL5, RPL6, RPL7A, RPL8, RPL9, RPP14, RPS12, RPS13, RPS15, RPS16, RPS17, RPS2, RPS20, RPS26, RPS3, RPS4X, RPS7, RRP7A, RSAD1, RWDD1, S100PBP, SARS2, SBNO2,
SCAF1, SCAF8, SCARNA2, SCRIB, SDC4, SEC13, SEC22C, SECISBP2, SENP5, SEPTIN7, SEPTIN7-DT, SEPTIN9, SERP1, SERPINI1, SERTAD2, SF1, SF3A3, SF3B4, SF3B5, SF3B6, SFPQ, SFXN2, SH3GL1, SH3YL1, SIL1,
SIRT6, SIVA1, SKP1, SLC11A2, SLC15A4, SLC22A31, SLC25A25, SLC27A5, SLC31A1, SLC35A3, SLC35F5, SLC35G1, SLC38A10, SLC44A1, SLC4A2, SLC9A1, SLX9, SMAD5, SMARCC2, SMARCD2, SMG7, SMG7-AS1, SMG8, SNAP29, SNAP47,
SNHG17, SNHG3, SNHG32, SNORA13, SNORA48, SNORA78, SNORD101, SNORD118, SNORD12C, SNORD13, SNORD15A, SNORD24, SNORD43, SNORD48, SNORD54, SNORD58B, SNORD84, SNORD95, SNRNP27, SNRPB, SNRPD3, SNX1, SNX12, SNX16, SNX19,
SNX27, SNX8, SOX2-OT, SOX6, SPCS1, SPHK2, SPRED1, SRD5A1, SREK1IP1, SRI, SRRT, SS18L2, SSNA1, ST3GAL2, STAP2, STARD7, STAT3, STAU1, STK17A, STMP1, STRIP1, SUGP2, SUPT5H, SUPV3L1, SYPL1,
SZRD1, TACO1, TAF5, TAF6, TAFAZZIN, TAMM41, TBC1D23, TBC1D30, TBC1D31, TBC1D8, TBCB, TCEA2, TCF3, TCP1, TDRD3, TEDC1, TEFM, TEX10, TEX38, THADA, THOC6, THRAP3, TIGD1, TIMM21, TIMM23,
TIMM23B, TIMM44, TIPIN, TK1, TLCD3B, TLNRD1, TM2D1, TMA16, TMED10, TMED2, TMEM11, TMEM11-DT, TMEM147, TMEM147-AS1, TMEM198B, TMEM200B, TMEM242, TMEM259, TMEM69, TMSB10, TMTC3, TNFAIP1, TNPO2, TNPO3, TOMM7,
TONSL, TOP3B, TOR1AIP1, TPI1P2, TPP2, TRABD, TRAM2, TRAM2-AS1, TRAP1, TRERF1, TRIM33, TRIM41, TRIM7, TRIP11, TRIP12, TRIP4, TRMT2A, TRMU, TRPT1, TSC1, TSEN15, TSLIG3B, TSN, TSNAXIP1, TSPAN10,
TSSC4, TTC13, TTC33, TTC4, TTC41P, TTI2, TUBA1C, TUBB, TUBE1, TUBGCP3, TXN2, TXNDC11, TXNDC9, TXNRD2, TYW5, UBAC2, UBAC2-AS1, UBAP2L, UBB, UBE2I, UBE2J1, UBE3A, UBQLN4, UBR2, UBTF,
UCK1, UCKL1, UFD1, UGGT1, UHMK1, UNK, UPF1, UQCC3, UQCC4, UQCC6, USP21, USP24, USP30, USP39, UTP25, VAMP4, VAMP8, VANGL2, VARS2, VCPIP1, VEGFA, VEZF1, VMA12, VMP1, VPS13B,
VPS13B-DT, VPS28, VPS72, VPS9D1, VTI1A, VTRNA1-2, WAC, WARS1, WBP4, WDFY1, WDPCP, WDR25, WDR27, WDR53, WNK1, WRAP53, WRNIP1, XNDC1N, XPC, YARS1, YBEY, YBX1, YTHDF1, Z93241.1, ZBED8,
ZBTB1, ZBTB21, ZBTB25, ZBTB37, ZBTB4, ZBTB45, ZBTB5, ZC3H10, ZC3H12A, ZC3H15, ZC3H6, ZC3HAV1L, ZCCHC8, ZDHHC6, ZER1, ZFAND3, ZFAND3-DT, ZFAS1, ZFP91, ZFTRAF1, ZFX-AS1, ZFY, ZFYVE1, ZFYVE19, ZMAT2,
ZMPSTE24, ZMYM4, ZMYND11, ZNF143, ZNF143-AS1, ZNF165, ZNF195, ZNF219, ZNF224, ZNF276, ZNF3, ZNF337, ZNF341-AS1, ZNF367, ZNF37A, ZNF445, ZNF524, ZNF56P, ZNF581, ZNF691, ZNF691-DT, ZNF706, ZNF76, ZNF767P, ZNF770,
ZNF839, ZNF862, ZNFX1, ZNHIT6, ZZEF1
